Gene list: PMC7863270-13072 2021 383 MOESM7 ESM.xlsx-Overlapping DM DE-Additional File 7 - Overlapping Differentially Expressed And Differentially Methylated Genes Adult Vs Paediatric DMPK
Species: Homo sapiens
Database: Enrichr library Rummagene kinases
Study: PMC7863270
Set type: gene sets mined from supplementary tables of open-access papers
Resource: https://rummagene.com/

Genes (495):
ABCA6, ABCG1, ACSL1, ADAM12, ADAMDEC1, ADORA2A, ADORA2B, AFMID, AKAP13, AKAP7, AKNA, AKR1E2, ALDH1A2, ALDH2, ANK1, ANK2, ANK3, ANKRD12, ANKRD33B, ANO5, ANPEP, AOAH, APBB2, AQP9, ARAP3,
ARHGAP24, ARHGEF10L, ARMC2, ARMC9, ASAP2, ASH1L, ASTN2, ATF3, ATP11B, ATP1B1, ATP2A3, ATP2C1, BATF2, BCL2A1, BIN1, BMERB1, BSCL2, BST1, BZW2, C1QA, C1QC, C2, CA2, CACNB4, CALHM6,
CARD11, CASS4, CATIP, CBS, CCDC88C, CCL18, CCL2, CCL3, CCL3L1, CCL3L3, CCL8, CCND2, CCRL2, CD180, CD1D, CD244, CD248, CD274, CD28, CD300LB, CD44, CD59, CD69, CD70, CD81,
CD82, CD86, CDC42EP3, CDCA2, CDK1, CDYL2, CES1, CES1P1, CHCHD6, CHIT1, CHRNA6, CKAP4, CLEC1A, CMKLR1, CNIH3, CNR2, COBLL1, COL15A1, COL9A2, COLEC12, COLQ, CORO2A, CP, CR2, CRIM1,
CSF1, CSF1R, CSF2RB, CSGALNACT1, CSTB, CTSB, CTSK, CTSZ, CXCR4, DENND4C, DGKG, DHRS9, DIXDC1, DMAC1, DMXL2, DNAH17, DOCK5, DOT1L, DTX1, DYRK3, DYSF, ECE1, ECHDC3, EDN1, EGLN3,
EHD1, EMP1, ENG, EPHB2, EPHB3, EPN2, EREG, ERN1, ETS1, ETS2, EVL, FAM107B, FAM110B, FAM13A, FAM20A, FAM20C, FBP1, FCAMR, FCGR2A, FCMR, FFAR2, FGD6, FGR, FHAD1, FHIT,
FN1, FNDC3B, FNIP2, FOXP2, FRMD3, FRMD4A, FSD1L, FXYD6, FXYD6P3, G0S2, GAB2, GAB4, GALM, GALNT12, GALNT14, GGTA1, GIMAP1, GIMAP4, GIMAP8, GJB2, GLI3, GLIPR2, GLT1D1, GNAQ, GP1BA,
GPX3, GRIN3A, GRK4, HDAC9, HFE, HGF, HIP1, HIPK2, HIPK3, HIVEP1, HIVEP3, HK2, HLA-DOA, HLA-DRB1, HLA-DRB3, HLA-DRB4, HLA-DRB5, HMGCR, HSD11B1, HSH2D, IGF2R, IL15, IL19, IL1A, IL1B,
IL1R2, IL1RAP, IL1RN, IL23A, IL2RA, IMMP2L, INSIG1, IRAK2, IRF8, IRS2, ITGAX, ITGB5, ITGB8, ITPR1, JARID2, KAZN, KCNA3, KCNE1, KCNJ15, KCNK13, KIF13A, KLF1, KLF7, KLF9, KLHDC7B,
KLRG1, KREMEN1, LAMB3, LAMP1, LAP3, LFNG, LGALS9, LGALS9B, LGALS9C, LGMN, LIF, LIMS1, LIN7A, LMTK1, LPAR1, LRRC20, LRRFIP1, LTF, LY86, LYN, LYST, LYZ, MACC1, MAF, MAFF,
MAML2, MAN1C1, MARCHF1, MARCHF8, MARCKSL1, MARCO, MAST4, MB21D2, MBP, MCM3, MCM5, MCTP1, ME1, MED12L, MED13L, MEF2C, MEGF9, MELK, METTL9, MGAT3, MGAT5, MGST1, MICAL2, MLXIPL, MME,
MMP12, MMP14, MN1, MPP7, MS4A4A, MS4A4E, MSC, MSR1, MTF1, MTMR3, MTSS1, MX1, MX2, NAMPT, NAV3, NFKBIA, NIBAN1, NMNAT2, NPAS2, NR1D1, NR6A1, NRN1, NRP2, NSUN7, OAF,
OLIG2, ORM1, ORM2, OSM, P2RY1, P2RY14, P2RY2, PALLD, PAQR8, PAX8, PBX1, PCSK6, PDCD1LG2, PDE4DIP, PDIA6, PDLIM4, PDLIM7, PDZD7, PELI2, PELI3, PEMT, PGBD5, PGD, PHACTR1, PHLDA1,
PIGR, PIP5K1B, PIPOX, PLAAT3, PLAT, PLAUR, PLB1, PLBD1, PLCL1, PLD1, PLIN5, PLPP3, PLXNC1, PMP22, PNPLA1, POC1A, POLD1, PPA1, PPARG, PPM1H, PRAG1, PRKAR1B, PRKCB, PRKCE, PRKCQ,
PRKN, PRUNE2, PSD3, PSTPIP2, PTGFRN, PTGS2, PTPRN2, QPCT, QTMAN, RAB11FIP1, RAB37, RAB38, RAB3C, RAD54B, RALGAPA2, RAP1GAP2, RAPGEF3, RASGRF1, RASGRP3, RASSF4, RCOR1, RFX3, RGS1, RIN2, RIOX2,
RMI2, RNASET2, RNF145, RNF157, RNF24, RPS6KA5, RUBCNL, RYBP, SAMD4A, SASH1, SCIN, SDC2, SEC22B, SEMA4A, SEMA4F, SERINC5, SERPINI1, SGIP1, SGMS2, SGPP2, SH2D4A, SIGLEC1, SIGLEC24P, SIGLECL1, SIPA1L2,
SIRPB1, SIRPG, SLAMF7, SLAMF9, SLC12A8, SLC14A2, SLC22A23, SLC24A3, SLC25A19, SLC25A28, SLC25A40, SLC2A14, SLC2A3, SLC37A2, SLC37A3, SLC38A1, SLC44A1, SLC44A2, SLC45A3, SLC45A4, SLC6A6, SLC7A11, SLC7A8, SLC9A8, SLC9A9,
SLCO4A1, SMAD3, SMPDL3A, SNX29, SNX29P2, SOBP, SORL1, SPAG1, SPATC1, SPINK1, SPINT2, SPOCD1, SPRY1, SPRY2, SSPN, ST3GAL4, ST6GAL1, ST6GALNAC2, SUCNR1, SVIL, SYT17, TALDO1, TBC1D10A, TBX3, TBX6,
TCN2, TDRD6, TET2, TFRC, TGM3, TIFAB, TLN2, TLR5, TMED8, TMEM131L, TMEM144, TMEM163, TMEM170B, TMEM26, TMEM266, TMEM37, TMEM51, TMEM8B, TNFAIP3, TNFSF13B, TNIK, TNIP1, TNIP3, TRIM35, TRIM56,
TRIO, TSKU, TSPAN3, TSPYL5, TXNRD1, TYMP, UBASH3B, UGCG, UST, VAMP5, VNN1, VWF, WNT5B, XYLT1, ZC3H12C, ZNF365, ZNF366, ZNF385A, ZNF516, ZNF880
